Organism: Arabidopsis thaliana
Source: Gene Ontology annotations
Aspect: biological process
Evidence codes: IMP mutant phenotype

Genes annotated directly (3):
- PHT1;1 (phosphate transporter 1;1): acts upstream of or within, IMP PMID:23108027
- PHT1;7 (phosphate transporter 1;7): acts upstream of or within, IMP PMID:23108027
- PHT1;9 (phosphate transporter 1;9): acts upstream of or within, IMP PMID:22578268

GO term: arsenate ion transmembrane transport
The process in which arsenate is transported across a membrane.
Identifier: GO:1901684
Parent terms: is a arsenite transport; is a transmembrane transport
